# MAP3K14 (mitogen-activated protein kinase kinase kinase 14)

Organism: Homo sapiens
Source: KEA3, PIPs library
Content: binding partners predicted by PIPs

Interacting proteins (18):
- CFLAR (CASP8 and FADD like apoptosis regulator)
- COPA (coat protein complex I subunit alpha)
- DUSP1 (dual specificity phosphatase 1)
- DUSP10 (dual specificity phosphatase 10)
- DUSP4 (dual specificity phosphatase 4)
- DUSP6 (dual specificity phosphatase 6)
- HSF1 (heat shock transcription factor 1)
- JUN (Jun proto-oncogene, AP-1 transcription factor subunit)
- MAP2K2 (mitogen-activated protein kinase kinase 2)
- MKNK1 (MAPK interacting serine/threonine kinase 1)
- NR4A2 (nuclear receptor subfamily 4 group A member 2)
- PPID (peptidylprolyl isomerase D)
- RAF1 (Raf-1 proto-oncogene, serine/threonine kinase)
- RPS6KA2 (ribosomal protein S6 kinase A2)
- RRAS (RAS related)
- SMAD2 (SMAD family member 2)
- STAT5A (signal transducer and activator of transcription 5A)
- TRADD (TNFRSF1A associated via death domain)
